Organism: Mus musculus
Source: miEAA, GO Annotations indirect mature

microRNAs (11):
- mmu-miR-181a-5p
- mmu-miR-3076-5p
- mmu-miR-335-3p
- mmu-miR-466d-5p
- mmu-miR-466i-5p
- mmu-miR-466k
- mmu-miR-466l-5p
- mmu-miR-493-3p
- mmu-miR-669b-5p
- mmu-miR-7b-5p
- mmu-miR-9-5p

microRNA set: negative regulation of bone remodeling (GO:0046851)
